# DNA replication preinitiation complex assembly

Organism: Drosophila melanogaster
Source: Gene Ontology annotations
Aspect: biological process
Evidence codes: IEA electronic annotation

The aggregation, arrangement and bonding together of a set of components to form the DNA replication preinitiation complex, a protein-DNA complex that is assembled at DNA replication origins as part of initiation of DNA replication. The complex consists of proteins that initiate the DNA binding, melt the helix and enable helicase activity.

Genes annotated directly (1):
- dup (double parked): involved in, IEA

Further genes annotated to more specific terms (1):
- Cdc45 (Cell division cycle 45)

Identifier: GO:0071163
Synonyms: DNA replication preinitiation complex formation; pre-IC complex assembly
Parent terms: is a cell cycle process; is a protein-DNA complex assembly; part of nuclear DNA replication
Child terms with annotated genes: mitotic DNA replication preinitiation complex assembly (1)
